# Isopimpinellin

Organism: Homo sapiens
Source: DSigDB
Evidence: PubChem bioassay activity

Targets (1):
- CYP3A4 (cytochrome P450 family 3 subfamily A member 4): Potency 1.9953 uM
